respiratory growth: absent (glycerol)
Saccharomyces cerevisiae S288C, Saccharomyces Genome Database phenotype annotations

Parent terms: is a respiratory growth: absent

Genes whose perturbation gives this phenotype (178):
- RRF1: conditional, classical genetics, nonfermentable carbon source | elevated temperature (36°C), grows under respiratory condition at 30 deg C, but not at 36 deg C PMID:12853640; null, classical genetics, nonfermentable carbon source PMID:12853640
- MTF1: null, homozygous diploid, systematic mutation set PMID:15509654
- ATP15: null, classical genetics PMID:8416924
- VMA2: null, homozygous diploid, systematic mutation set PMID:15509654
- SSC1: conditional, classical genetics, nonfermentable carbon source | permissive temperature (24°C) PMID:22544056; overexpression, classical genetics, nonfermentable carbon source | permissive temperature (30°C) PMID:29423676
- MRPL28: null, homozygous diploid, systematic mutation set PMID:15509654
- PET100: null, homozygous diploid, systematic mutation set PMID:15509654
- YCL007C: null, homozygous diploid, systematic mutation set PMID:15509654
- MDM30: null, classical genetics, nonfermentable carbon source, defective for growth on glycerol-containing media PMID:18353967
- MIC60: null, classical genetics, nonfermentable carbon source PMID:21944719; reduction of function, classical genetics, nonfermentable carbon source PMID:22575891
- PET122: null, homozygous diploid, systematic mutation set PMID:15509654
- COQ10: null, homozygous diploid, systematic mutation set PMID:15509654
- MTF2: null, classical genetics, mitochondrial genome contains introns; in combination with an intronless mitochondrial genome, the m PMID:8413192; null, classical genetics PMID:2183001
- MSD1: unspecified, classical genetics PMID:2668951
- MRPL36: null, classical genetics PMID:19339279
- TCD1: null, classical genetics PMID:23242255
- YDR230W: null, homozygous diploid, systematic mutation set PMID:15509654
- EGD1: null, homozygous diploid, systematic mutation set PMID:15509654
- MRPS28: null, homozygous diploid, systematic mutation set PMID:15509654
- FMT1: null, classical genetics, nonfermentable carbon source; rich glycerol medium | elevate, null has a much less severe phenotype in the S288C background PMID:12549912
- COQ8: null, classical genetics PMID:25498144
- CDC25: conditional, classical genetics, nonfermentable carbon source | semi-permissive temperature (, similar results with ethanol PMID:2157625
- ALK2: null, homozygous diploid, systematic mutation set PMID:15509654
- PGS1: null, classical genetics, nonfermentable carbon source, similar results seen for galactose (2%) PMID:9545322
- MSM1: null, homozygous diploid, systematic mutation set PMID:15509654
- VMA6: null, homozygous diploid, systematic mutation set PMID:15509654
- MDM38 (ribosome-binding protein MDM38): null, homozygous diploid, systematic mutation set PMID:15509654
- RSM25: null, classical genetics PMID:11278769; null, homozygous diploid, systematic mutation set PMID:15509654
- RIM1: null, classical genetics PMID:1324172
- VPS20: null, homozygous diploid, systematic mutation set PMID:15509654
- MRPL35: null, homozygous diploid, systematic mutation set PMID:15509654
- BDF1: null, classical genetics, nonfermentable carbon source PMID:23452060
- RTC6: null, homozygous diploid, systematic mutation set PMID:15509654
- SLA1: null, homozygous diploid, systematic mutation set PMID:15509654
- COX19 (Cox19p): null, homozygous diploid, systematic mutation set PMID:15509654
- MRPL24 (mitochondrial 54S ribosomal protein bL28m MRPL24): null, homozygous diploid, systematic mutation set PMID:15509654
- RRG8: conditional, classical genetics, nonfermentable carbon source | elevated temperature (37°C), partial growth defect at 30 deg C and complete absence of growth at 37 deg C PMID:30759361
- LEU5: null, classical genetics, nonfermentable carbon source PMID:24296033
- ZDS1: null, classical genetics, nonfermentable carbon source, unable to utilize glycerol at low density, but able to utilize it at high density PMID:15020461
- GEP5: conditional, classical genetics, nonfermentable carbon source | elevated temperature (37°C), partial growth defect at 30 deg C and complete absence of growth at 37 deg C PMID:30759361
- MAF1: null, classical genetics, elevated temperature (37°C) PMID:17005718
- COX11: null, homozygous diploid, systematic mutation set PMID:15509654
- CBS2 (Cbs2p): null, homozygous diploid, systematic mutation set PMID:15509654
- SIN3: null, homozygous diploid, systematic mutation set PMID:15509654
- SLT2: conditional, classical genetics, nonfermentable carbon source | permissive temperature, unable to utilize glycerol at both low and high density PMID:15020461
- MIR1: null, classical genetics PMID:2170848; null, classical genetics, YPGly PMID:27836624
- MRPL22 (mitochondrial 54S ribosomal protein uL22m MRPL22): null, homozygous diploid, systematic mutation set PMID:15509654
- COQ4: null, homozygous diploid, systematic mutation set PMID:15509654; null, classical genetics, nonfermentable carbon source PMID:31751168
- ATP8: reduction of function, classical genetics PMID:6223276
- ATP5: null, classical genetics PMID:2146269; null, homozygous diploid, systematic mutation set PMID:15509654
- COQ6: null, classical genetics PMID:12721307; null, classical genetics, nonfermentable carbon source PMID:31751168
- ATP7: null, classical genetics PMID:1832157
- ERV1: conditional, classical genetics, nonfermentable carbon source | elevated temperature (36°C) PMID:1552903
- TCD2: null, classical genetics PMID:23242255
- MSH1: null, homozygous diploid, systematic mutation set PMID:15509654
- HSP31 (glutathione-independent methylglyoxalase): null, homozygous diploid, systematic mutation set PMID:15509654
- COX15: null, homozygous diploid, systematic mutation set PMID:15509654
- PET8: null, classical genetics, respiratory defect also seen on lactate, ethanol, acetate, and pyruvate carbon sources PMID:14609944
- TUF1: null, classical genetics PMID:3905388; null, classical genetics PMID:23727608
- PET54: null, classical genetics PMID:20064926
- IMP2 (endopeptidase catalytic subunit): null, classical genetics PMID:8266095
- AFT1: activation, classical genetics, YPG PMID:35858543
- COG6: null, homozygous diploid, systematic mutation set PMID:15509654
- MSS116: null, classical genetics PMID:20064926; null, classical genetics PMID:20307546
- OXA1: null, homozygous diploid, systematic mutation set PMID:15509654
- VPS33: null, homozygous diploid, systematic mutation set PMID:15509654
- SUV3: null, classical genetics PMID:1379722; reduction of function, classical genetics, the mitochondrial genome is stable in this mutant, in contrast to the null mutant PMID:20064926
- MSS51: reduction of function, classical genetics PMID:6297789
- YTA6: null, homozygous diploid, systematic mutation set PMID:15509654
- AEP1: null, homozygous diploid, systematic mutation set PMID:15509654
- COQ2 (4-hydroxybenzoate octaprenyltransferase): unspecified, classical genetics PMID:1740455
- MRP2: null, classical genetics PMID:3029111; reduction of function, classical genetics PMID:3029111; null, homozygous diploid, systematic mutation set PMID:15509654
- COR1: null, classical genetics PMID:2844766
- TOM20: null, classical genetics, nonfermentable carbon source PMID:8132642
- SAR1: conditional, classical genetics, nonfermentable carbon source | permissive temperature (23°C) PMID:27101143
- VPS16: null, homozygous diploid, systematic mutation set PMID:15509654
- ATP10: null, classical genetics PMID:2141026; unspecified, classical genetics PMID:2141026
- MRP17: null, homozygous diploid, systematic mutation set PMID:15509654
- MDM12: null, homozygous diploid, systematic mutation set PMID:15509654
- CRS1: misexpression, classical genetics, nonfermentable carbon source PMID:31350340
- POR1: null, classical genetics, elevated temperature (37°C) PMID:9315631
- QRI7: null, classical genetics PMID:19578062
- CBP2: null, homozygous diploid, systematic mutation set PMID:15509654
- GLO3: null, homozygous diploid, systematic mutation set PMID:15509654
- ETR1: null, classical genetics PMID:18552191
- DIA4: null, homozygous diploid, systematic mutation set PMID:15509654
- MGM101: conditional, classical genetics, nonfermentable carbon source | elevated temperature (37°C) PMID:8346025; null, classical genetics, nonfermentable carbon source PMID:8346025; null, homozygous diploid, systematic mutation set PMID:15509654
- MSR1: reduction of function, classical genetics, nonfermentable carbon source PMID:22569581
- ATG5: null, homozygous diploid, systematic mutation set PMID:15509654
- COQ1: null, classical genetics, nonfermentable carbon source PMID:8765142; null, homozygous diploid, systematic mutation set PMID:15509654
- QCR2: null, homozygous diploid, systematic mutation set PMID:15509654
- VMA13: null, homozygous diploid, systematic mutation set PMID:15509654
- CBS1: null, homozygous diploid, systematic mutation set PMID:15509654
- ATP14 (F1F0 ATP synthase subunit h): null, classical genetics, respiratory growth defect also observed on 2% lactate medium PMID:8702761
- COX17: null, homozygous diploid, systematic mutation set PMID:15509654
- SIW14: null, classical genetics, nonfermentable carbon source, unable to utilize glycerol at both low and high density PMID:15020461
- MST1: null, classical genetics PMID:3905388
- KRE6: null, homozygous diploid, systematic mutation set PMID:15509654
- PET9: null, classical genetics PMID:2167308
- SCO1: null, homozygous diploid, systematic mutation set PMID:15509654
- COX23 (Cox23p): null, homozygous diploid, systematic mutation set PMID:15509654
- EXO5: null, homozygous diploid, systematic mutation set PMID:15509654
- VMA4: null, homozygous diploid, systematic mutation set PMID:15509654
- TOM70: null, classical genetics, nonfermentable carbon source | elevated temperature (35°C) PMID:2177474
- DID4: null, homozygous diploid, systematic mutation set PMID:15509654
- SNF5: null, homozygous diploid, systematic mutation set PMID:15509654
- SOV1: null, homozygous diploid, systematic mutation set PMID:15509654
- HFI1: null, homozygous diploid, systematic mutation set PMID:15509654
- MSY1: null, classical genetics, nonfermentable carbon source PMID:3315228; reduction of function, classical genetics, nonfermentable carbon source, mitochondrial genome is retained PMID:3315228
- IMP1: null, homozygous diploid, systematic mutation set PMID:15509654
- PDR12: null, homozygous diploid, systematic mutation set PMID:15509654
- UPS1: null, homozygous diploid, systematic mutation set PMID:15509654
- AKR1: null, homozygous diploid, systematic mutation set PMID:15509654
- PET309: null, homozygous diploid, systematic mutation set PMID:15509654
- PET130: conditional, classical genetics, nonfermentable carbon source | elevated temperature (37°C), partial growth defect at 30 deg C and complete absence of growth at 37 deg C PMID:30759361
- MEF1: reduction of function, classical genetics, nonfermentable carbon source, similar phenotype observed with ethanol as a carbon source PMID:17160893
- MRX14: conditional, classical genetics, nonfermentable carbon source | elevated temperature (37°C) PMID:29160602
- CYT1: null, classical genetics PMID:2844766
- FCY2: null, homozygous diploid, systematic mutation set PMID:15509654
- COX18: null, homozygous diploid, systematic mutation set PMID:15509654
- HMI1: null, homozygous diploid, systematic mutation set PMID:15509654
- MRPL6: null, homozygous diploid, systematic mutation set PMID:15509654
- ISA1: null, classical genetics PMID:10805735
- SDH1: overexpression, classical genetics, nonfermentable carbon sources PMID:24954416; reduction of function, classical genetics, unable to grow on glycerol PMID:28724664
- ERV29: null, homozygous diploid, systematic mutation set PMID:15509654
- MRP1: null, classical genetics PMID:3029111; reduction of function, classical genetics PMID:3029111
- RSM22: null, classical genetics PMID:11278769
- PEP3: null, homozygous diploid, systematic mutation set PMID:15509654
- RSM24: null, homozygous diploid, systematic mutation set PMID:15509654
- ISA2 (Isa2p): null, classical genetics PMID:10805735
- SDH5: null, classical genetics PMID:19628817
- MRPS12: null, homozygous diploid, systematic mutation set PMID:15509654
- RRG1: conditional, classical genetics, nonfermentable carbon source | elevated temperature (37°C), partial growth defect at 30 deg C and complete absence of growth at 37 deg C PMID:30759361
- NAT3: null, classical genetics, nonfermentable carbon source | elevated temperature (37°C) PMID:10545125
- RIP1: null, classical genetics PMID:2844766
- MRPL9: null, classical genetics, growth absent in either rich or synthetic media containing glycerol PMID:1597181
- ATP11: null, classical genetics PMID:1532796
- CCM1: null, classical genetics, similar results with ethanol PMID:19562342
- MRP20: reduction of function, classical genetics, nonfermentable carbon source PMID:21779004
- COX6 (cytochrome c oxidase subunit VI): null, homozygous diploid, systematic mutation set PMID:15509654
- MSE1: null, homozygous diploid, systematic mutation set PMID:15509654
- YBL100C: null, homozygous diploid, systematic mutation set PMID:15509654
- VPS1: null, homozygous diploid, systematic mutation set PMID:15509654
- MHP1 (Mhp1p): null, homozygous diploid, systematic mutation set PMID:15509654
- PKR1: null, homozygous diploid, systematic mutation set PMID:15509654
- MRPL4: null, classical genetics, nonfermentable carbon source PMID:7828914; null, homozygous diploid, systematic mutation set PMID:15509654
- MME1: overexpression, classical genetics, nonfermentable carbon source PMID:25585246
- ABF2: null, classical genetics PMID:8441424; null, homozygous diploid, systematic mutation set PMID:15509654
- HTD2: null, classical genetics, nonfermentable carbon source PMID:18779316
- MGM1: null, classical genetics, nonfermentable carbon source PMID:20558178
- SPC72: null, homozygous diploid, systematic mutation set PMID:15509654
- MMF1: null, classical genetics, respiratory defect is a consequence of mitochondrial genome loss PMID:11442631; null, classical genetics, respiratory defect is a consequence of mitochondrial genome loss PMID:11003673
- MEF2: null, homozygous diploid, systematic mutation set PMID:15509654; null, classical genetics, nonfermentable carbon source PMID:21414316
- HAP2: null, homozygous diploid, systematic mutation set PMID:15509654; null, classical genetics, nonfermentable carbon source PMID:31350340
- SDH8: null, classical genetics, nonfermentable carbon sources PMID:24954416
- RSM19: null, homozygous diploid, systematic mutation set PMID:15509654
- MRPL8: null, homozygous diploid, systematic mutation set PMID:15509654
- AIM23 (Aim23p): null, classical genetics, nonfermentable carbon sources PMID:22457064
- FZO1: null, classical genetics, nonfermentable carbon source PMID:9685359
- COX4: null, classical genetics PMID:2990892
- RRG9: null, classical genetics, nonfermentable carbon source PMID:10029995
- MSW1: null, classical genetics PMID:3905388
- MRPL13: null, homozygous diploid, systematic mutation set PMID:15509654
- RPM2: reduction of function, classical genetics PMID:1409716; conditional, classical genetics, nonfermentable carbon source | elevated temperature (37°C), partial growth defect at 30 deg C and complete absence of growth at 37 deg C PMID:30759361
- ATP12: null, classical genetics PMID:1826907; unspecified, classical genetics PMID:1826907
- RPO41: conditional, classical genetics, elevated temperature (36°C) PMID:2693937
- CBP1: conditional, classical genetics, nonfermentable carbon source | elevated temperature (36°C) PMID:8307338; reduction of function, classical genetics, nonfermentable carbon source PMID:7043464; null, homozygous diploid, systematic mutation set PMID:15509654
- SSQ1: null, homozygous diploid, systematic mutation set PMID:15509654
- QCR7: unspecified, classical genetics PMID:2844766; null, homozygous diploid, systematic mutation set PMID:15509654
- MRS1: null, homozygous diploid, systematic mutation set PMID:15509654; null, classical genetics PMID:20064926; reduction of function, classical genetics PMID:20064926
- NCR1 (sphingolipid transporter): null, classical genetics PMID:24286211
- PUF3: overexpression, classical genetics, nonfermentable carbon source | elevated temperature (37°C) PMID:17210948
- MSS2: null, homozygous diploid, systematic mutation set PMID:15509654
- ALG6: null, classical genetics, nonfermentable carbon source | elevated temperature (37°C) PMID:15794922
- PET494: null, homozygous diploid, systematic mutation set PMID:15509654
- QCR8: null, classical genetics PMID:2844766; unspecified, classical genetics PMID:2844766; null, homozygous diploid, systematic mutation set PMID:15509654
- EUG1: null, homozygous diploid, systematic mutation set PMID:15509654
- ICP55: null, classical genetics, nonfermentable carbon source | elevated temperature (37°C) PMID:19837041
